Organism: Homo sapiens
Source: Alliance of Genome Resources disease annotations
Evidence codes: IAGP association of genotype and phenotype; IEA electronic annotation

Associated genes (5):
- CLCN3 (Cl-/H+ antiporter 3): implicated via orthology, IEA based on Clcn3 (Mmu)
- CLCN6 (Cl-/H+ antiporter 6): implicated via orthology, IEA based on Clcn6 (Mmu)
- CLN3 (CLN3 lysosomal/endosomal transmembrane protein, battenin): implicated, IAGP | implicated via orthology, IEA based on Cln3 (Mmu), YHC3 (Sce), cln3 (Dre)
- PPT1 (palmitoyl-protein thioesterase 1): implicated via orthology, IEA based on Ppt1 (Mmu)
- SBDS (SBDS ribosome maturation factor): implicated via orthology, IEA based on SDO1 (Sce)

Disease: neuronal ceroid lipofuscinosis 3
A neuronal ceroid lipofuscinosis that is characterized by juvenile-onset of progressive dementia, seizures, and progressive visual failure and an ultrastructural pattern of lipopigment with a 'fingerprint' profile and has material basis in homozygous or compound heterozygous mutation in the CLN3 gene on chromosome 16p11.
Identifier: DOID:0110731
Synonyms: Batten disease; Batten Spielmeyer Vogt disease; CLN3; CLN3-RELATED DISORDER; CLN3-related neuronal ceroid lipofuscinoses; CLN3-related neuronal ceroid lipofuscinosis
Parent terms: is a autosomal recessive disease; is a neuronal ceroid lipofuscinosis
